# SAS cell

Organism: Homo sapiens
Source: Enrichr library Tissue Protein Expression from ProteomicsDB
Set type: proteins with high abundance in a cell line or tissue by mass spectrometry
Resource: https://www.proteomicsdb.org/

Genes (301):
ABCA8, ABHD16B, ACAD10, ADA, ADAMTS8, ADAMTSL3, ADTRP, AFF4, AKIP1, ALG10, ANO5, AOC2, APOBEC3C, ARMS2, ART5, ASB8, ATG101, AVIL, BARX1, BAZ1A, BCAR1, BIK, BMPR1A, BRD2, BRD3,
BTN2A2, C11ORF48, C11orf65, C1QTNF12, C2orf72, C5orf52, C8orf76, C9orf85, CCL17, CCNB1, CCNQ, CCNT1, CDK3, CDK6, CDR2, CFAP141, CFAP90, CHCHD6, CIAO2B, CIBAR2, CLDN1, CLIP1, CNNM1, COG2, COQ6,
CSTL1, CXCR5, DAOA, DCSTAMP, DDX11, DHRS12, DIMT1, DNAJB3P, DUSP13B, DYNLT4, EBPL, EFCAB11, EGR4, EIF2AK1, EPHB6, ERCC6L2-AS1, ERV3-1, ERVK-5, ETV7, F2RL2, FADS1, FAM151B, FAM156A, FAM182A, FANCA,
FANCD2, FBXL14, FBXL16, FBXW4, FER1L6-AS2, FGFR2, FLG2, FUBP3, GABARAPL3, GAMT, GJA9, GJB5, GPN1, GPR119, GPR162, GPR19, GPR52, GRIK4, GRSF1, HACD2, HHAT, HHEX, HMCN1, HMMR, HMX2,
HOXB13, HOXD12, HTR6, IKBKE-AS1, IKZF5, IL12RB1, IL17A, IL1RAPL2, INSM1, INTS11, IRF5, IRX3, IRX6, KCNF1, KCNJ12, KCNN4, KCTD19, KIDINS220, KLF11, KLF7, KLRC3, KRCC1, KRT15, KRT7, KRTAP19-5,
LACTBL1, LAG3, LIMK1, LINC00310, LINC00470, LINC01546, LINC03040, LRRC24, LRRC3, MAB21L3, MAGEB17, MAP1LC3C, MAP2K5, MAP3K4, MAP4K2, MAPKAP1, MED1, MED24, MEIS3P2, MELK, MEST, MFRP, MLST8, MNAT1, MSX1,
MT1M, MTG1, MTRFR, MXRA5, MYB, NAA60, NDC80, NDUFB1, NEK2, NELL1, NEURL2, NHLRC1, NKX2-3, NOM1, NPAS4, NPM3, NPPB, NTN3, NUDT18, OAZ1, OPN3, OR10G2, OR2S2, OR51G2, OR56A1,
OR6J1, OR6T1, OR8J3, ORC3, OTOGL, P3H4, PAQR7, PCDHAC1, PGBD4, PIERCE1, PIGN, PIK3CD-AS1, PKD1L3, PKN3, PLAG1, PLK3, PLSCR2, PLXNA3, PNPLA5, POLH, POLR2M, POLR3F, POU3F2, PPP1R27, PRAG1,
PRDM9, PRKAB2, PRKCD, PRRT2, PRRX2, PTTG3P, RAB38, RFC3, RIC3, RIMBP3, RIN1, RPP30, SACK1D, SCD5, SDC4, SEC16A, SEC24C, SEMA4F, SERHL, SHROOM4, SIK3, SLC15A4, SLC35C1, SLC35D2, SLC35D3,
SLC35E2B, SLC6A17, SLCO2A1, SMAGP, SNRNP25, SOST, SPATA21, SPATS1, SPG7, SPMIP2, SPNS3, SPSB3, SPTA1, STAG2, SUSD6, SYCE1L, SYNPR, SYVN1, TAC1, TACSTD2, TAOK3, TBC1D15, TBC1D29P, TBX10, TCHH,
TCTN1, TESK1, THAP2, THAP8, TM4SF20, TMEM140, TMEM154, TMEM161A, TMEM95, TNS3, TRDN, TRGV3, TRIM21, TRUB2, TSPO, TTLL1, UBAP2L, UBE3B, UCN3, UGT2B11, WFIKKN2, WLS, WNT8A, XPO4, YEATS4,
ZAR1L, ZBED3, ZFP1, ZFY, ZMYM5, ZMYND10, ZNF10, ZNF100, ZNF208, ZNF25, ZNF266, ZNF319, ZNF324, ZNF324B, ZNF333, ZNF367, ZNF430, ZNF500, ZNF525, ZNF543, ZNF582, ZNF69, ZNF71, ZNF765, ZPLD1,
ZWILCH
